Organism: Homo sapiens
Source: Harmonizome dataset TISSUES Text-mining Tissue Protein Expression Evidence Scores
Set type: tissue
Association: protein-tissue associations from automated text-mining of biomedical literature
Measurement: association by text-mining

Genes (121):
- DSPP (dentin sialophosphoprotein)
- AMELX (amelogenin X-linked)
- AMELY (amelogenin Y-linked)
- AMBN (ameloblastin)
- MSX2 (msh homeobox 2)
- ADAM28 (ADAM metallopeptidase domain 28)
- MSX1 (msh homeobox 1)
- WNT6 (Wnt family member 6)
- MEPE (matrix extracellular phosphoglycoprotein)
- CA11 (carbonic anhydrase 11 (inactive))
- TUFT1 (tuftelin 1)
- WNT5A (Wnt family member 5A)
- BGLAP (bone gamma-carboxyglutamate protein)
- TNC (tenascin C)
- PAX9 (paired box 9)
- BARX1 (BARX homeobox 1)
- ALPG (alkaline phosphatase, germ cell)
- ALPL (alkaline phosphatase, biomineralization associated)
- ALPP (alkaline phosphatase, placental)
- DKK2 (dickkopf Wnt signaling pathway inhibitor 2)
- BGN (biglycan)
- CLSTN1 (calsyntenin 1)
- LHX6 (LIM homeobox 6)
- DACT3 (dishevelled binding antagonist of beta catenin 3)
- KCNJ6 (potassium inwardly rectifying channel subfamily J member 6)
- DACT2 (dishevelled binding antagonist of beta catenin 2)
- SCUBE1 (signal peptide, CUB domain and EGF like domain containing 1)
- DCN (decorin)
- SACK1H (scaffolding CK1 anchoring protein H)
- NTF4 (neurotrophin 4)
- DACT1 (dishevelled binding antagonist of beta catenin 1)
- EFNA4 (ephrin A4)
- EPHA8 (EPH receptor A8)
- ST6GAL2 (ST6 beta-galactoside alpha-2,6-sialyltransferase 2)
- OSTM1 (osteoclastogenesis associated transmembrane protein 1)
- FN1 (fibronectin 1)
- LEF1 (lymphoid enhancer binding factor 1)
- SEMA3A (semaphorin 3A)
- GDNF (glial cell derived neurotrophic factor)
- OSR2 (odd-skipped related transciption factor 2)
- SPP1 (secreted phosphoprotein 1)
- FZD1 (frizzled class receptor 1)
- SDC1 (syndecan 1)
- RUNX2 (RUNX family transcription factor 2)
- MTNR1A (melatonin receptor 1A)
- ALX4 (ALX homeobox 4)
- TRAF4 (TNF receptor associated factor 4)
- DNAJB6 (DnaJ heat shock protein family (Hsp40) member B6)
- SEMA3B (semaphorin 3B)
- NRTN (neurturin)
- CLCN7 (Cl-/H+ antiporter 7)
- IBSP (integrin binding sialoprotein)
- HEBP1 (heme binding protein 1)
- NTF3 (neurotrophin 3)
- SHH (sonic hedgehog signaling molecule)
- NELL1 (neural EGFL like 1)
- PITX2 (paired like homeodomain 2)
- MET (MET proto-oncogene, receptor tyrosine kinase)
- CD44 (CD44 molecule (IN blood group))
- GDF11 (growth differentiation factor 11)
- EFNA3 (ephrin A3)
- BMP2 (bone morphogenetic protein 2)
- TGFB1 (transforming growth factor beta 1)
- PTPRF (protein tyrosine phosphatase receptor type F)
- APLP1 (amyloid beta precursor like protein 1)
- SLC20A2 (solute carrier family 20 member 2)
- BMP4 (bone morphogenetic protein 4)
- PSAT1 (phosphoserine aminotransferase 1)
- MNX1 (motor neuron and pancreas homeobox 1)
- S100A2 (S100 calcium binding protein A2)
- DNAJA1 (DnaJ heat shock protein family (Hsp40) member A1)
- CRABP1 (cellular retinoic acid binding protein 1)
- RGMB (repulsive guidance molecule BMP co-receptor b)
- GAS1 (growth arrest specific 1)
- FGF10 (fibroblast growth factor 10)
- ATG12 (autophagy related 12)
- EFNA2 (ephrin A2)
- DLX1 (distal-less homeobox 1)
- DLX3 (distal-less homeobox 3)
- WNT3 (Wnt family member 3)
- NGF (nerve growth factor)
- MMP20 (matrix metallopeptidase 20)
- EPHA3 (EPH receptor A3)
- EPHA7 (EPH receptor A7)
- ALDH1A2 (aldehyde dehydrogenase 1 family member A2)
- DKK1 (dickkopf Wnt signaling pathway inhibitor 1)
- FGF4 (fibroblast growth factor 4)
- VCAN (versican)
- GFRA1 (GDNF family receptor alpha 1)
- FHL2 (four and a half LIM domains 2)
- ROBO1 (roundabout guidance receptor 1)
- TRAF1 (TNF receptor associated factor 1)
- DKK3 (dickkopf Wnt signaling pathway inhibitor 3)
- HGF (hepatocyte growth factor)
- SEMA3F (semaphorin 3F)
- SP3 (Sp3 transcription factor)
- EFNA1 (ephrin A1)
- FGF1 (fibroblast growth factor 1)
- KLF4 (KLF transcription factor 4)
- MMP2 (matrix metallopeptidase 2)
- MCAM (melanoma cell adhesion molecule)
- CA14 (carbonic anhydrase 14)
- ENPP1 (ectonucleotide pyrophosphatase/phosphodiesterase 1)
- SPARC (secreted protein acidic and cysteine rich)
- DVL1 (dishevelled segment polarity protein 1)
- CA6 (carbonic anhydrase 6)
- BCAN (brevican)
- ENAM (enamelin)
- WNT10B (Wnt family member 10B)
- WNT11 (Wnt family member 11)
- KRT5 (keratin 5)
- NCAN (neurocan)
- MMP14 (matrix metallopeptidase 14)
- PTCH1 (patched 1)
- PCNA (proliferating cell nuclear antigen)
- TCF4 (transcription factor 4)
- BDNF (brain derived neurotrophic factor)
- TERT (telomerase reverse transcriptase)
- CA13 (carbonic anhydrase 13)
- EPHB3 (EPH receptor B3)
- EPHA2 (EPH receptor A2)

Set: dental papilla
A small mass of condensed mesenchymal tissue in the enamel organ, which differentiates into the dentin and dental pulp. (BRENDA Tissue and Enzyme Source Ontology, BTO_0001839)
